Organism: Macaca mulatta
Source: Gene Ontology annotations
Aspect: molecular function
Evidence codes: IBA biological aspect of ancestor; IEA electronic annotation

Genes annotated directly (3):
- IDO1: enables, IBA
- TDO2: enables, IBA; IEA
- IDO2: enables, IBA

GO term: L-tryptophan 2,3-dioxygenase activity
Catalysis of the reaction: L-tryptophan + O2 = N-formyl-L-kynurenine.
Identifier: GO:0004833
Synonyms: indoleamine-pyrrole 2,3-dioxygenase activity; tryptophan 2,3-dioxygenase activity
Parent terms: is a oxidoreductase activity, acting on single donors with incorporation of molecular oxygen, incorporation of two atoms of oxygen
